Term: ICD10:M859
Species: Homo sapiens
Database: DISEASES (Jensen lab), knowledge channel; confidence from 1 to 5

Genes annotated directly: confidence 5, MedlinePlus (13):
- ACAN (aggrecan)
- ASPN (asporin)
- CILP (cartilage intermediate layer protein)
- COL11A1 (collagen type XI alpha 1 chain)
- COL1A1 (collagen type I alpha 1 chain)
- COL9A2 (collagen type IX alpha 2 chain)
- COL9A3 (collagen type IX alpha 3 chain)
- CYP27B1 (cytochrome P450 family 27 subfamily B member 1)
- IGF1R (insulin like growth factor 1 receptor)
- IL1A (interleukin 1 alpha)
- MMP2 (matrix metallopeptidase 2)
- MMP9 (matrix metallopeptidase 9)
- THBS2 (thrombospondin 2)
